Factor: NPAT (nuclear protein, coactivator of histone transcription)
Species: Homo sapiens
Database: GTRD 20.06
Method: at least one ChIP-seq meta-cluster of the factor in the promoter, -1000 to +100 bp from the transcription start site

Bound genes (299):
AC007881.3, AC010504.1, AC242426.2, AC242426.3, ADGRF3, AKTIP, ANGEL1, ANKRD24, ANKRD26, AP000350.5, AP4E1, ARHGEF37, ARMC6, ARPC2, ARRDC1-AS1, ASPSCR1, ATP5MC3, ATP6V0E2, ATP6V0E2-AS1, BLOC1S4, BNIP3, BOLA1, C10orf88, C10orf88B, CANX,
CATSPERD, CBX5, CCDC12, CCDC7, CD320, CDC42EP4, CDC7, CDK12, CEP250, CGREF1, CHCHD4, CHD1, CHMP7, CISD1, CKLF, CKLF-CMTM1, COG3, COPS7A, CORO7, CPLANE2, CROCCP2, CSNK1A1, CXorf38, DAGLB, DCPH1,
DEDD2, DNAJA3, DPF2, EEF1AKMT1, EHMT1, EID2B, EIF3E, EMC10, ENDOV, ENSG00000119812, ENSG00000141858, ENSG00000186301, ENSG00000228782, ENSG00000236514, ENSG00000239969, ENSG00000258325, ENSG00000267314, ENSG00000267740, ENSG00000271002, ENSG00000272205, ENSG00000272896, ENSG00000273674, ENSG00000275646, ENSG00000276116, ENSG00000277460,
ENSG00000277524, ENTPD6, EXOC8, FADD, FAM220A, FAM222B, FAM24B, FBRS, FGFR1OP2, FUT8, FXR2, GARIN5A, GDF5, GLG1, GNB1L, GNPDA2, GPI, GPRC5D-AS1, GTF3A, H1-2, H1-4, H2AC11, H2AC12, H2AC13, H2AC14,
H2AC16, H2AC17, H2AC20, H2AC21, H2AC4, H2AC6, H2BC11, H2BC12, H2BC13, H2BC14, H2BC16P, H2BC17, H2BC18, H2BC21, H2BC4, H2BC5, H3C1, H3C10, H3C12, H3C4, H4C1, H4C11, H4C12, H4C16, H4C2,
H4C3, H4C4, H4C5, H4C8, HEMK2, HINFP, HINT1, HIST1H3C, HMGB3P22, HNRNPA1, HNRNPL, HP1BP3, IFNAR1, INKA2, INTS13, IQCC, IRGQ, ITFG2-AS1, JMJD4, KDM3A, KHDRBS1, KIF3B, LARS2, LINC02482, LINC03009,
LINC03014, LINC03015, LIPT2, LIPT2-AS1, LOC100289230, LOC105371574, LOC124907725, LONP1, LRRC27, LSM7, MAN1B1, MAN1B1-DT, MCRS1, MIR1289-1, MIR3143, MIR5696, MIS18A, MLST8, MOK, MORN5, MRFAP1L2, MRNIP, MRNIP-DT, MRPL45, MRPS14,
MTCH2, NAGK, NANS, NAPG, NBPF1, NCAPD3, NDEL1, NDUFA11, NDUFA8, NPRL3, NUP93, NUP93-DT, NVL, PABIR1, PAGR1, PAIP2, PDRG1, PGS1, PHF12, PHF23, PHF8, PIPOX, PITPNB, POLA2, POLD3,
POLR2M, POU2F1, PPP6R1, PREB, PRELID2, PRELID3B, PRKAB2, PRKRIP1, PRPF31, PRPF40B, PSTK, PVR, RAB18, RAB35, RAB35-AS1, RANBP1, RANBP3, RANBP3-DT, RBM17, RFX2, RMND1, RNF149, RNF19B, RNF213-AS1, RPL27,
RPL36, RPP38, RPP38-DT, RPRD2, RPS6KB1, RRP1, RTL10, RTRAF, SAYSD1, SCAF11, SCML1, SDCBP, SEC61G, SEC61G-DT, SELENOI, SIN3B, SIRT6, SLC2A11, SMAD5, SMARCA4, SMG5, SNAP23, SNAP47, SNORA14B, SNX1,
SPPL2B, SPRTN, SRRM5, SRSF10, SSR3, STK32C, SUGP2, TFPT, THAP7, THAP7-AS1, THOC3, TIMM13, TK2, TMEM141, TMEM250, TMEM43, TMEM79, TOLLIP, TOLLIP-DT, TOMM20, TRMT2A, TTC28-AS1, TUBD1, TXNL1, UBE2F,
UBE2F-SCLY, UBE2V1, UPF2, VAPB, VDAC3, VMAC, VPS26B, VPS51, VRK3, WDR43, WWP1, XRCC5, YEATS4, Y_RNA, ZBTB17, ZBTB40, ZC3H8, ZDHHC5, ZNF106, ZNF12, ZNF248, ZNF473, ZNF576, ZNF875
